Organism: Mus musculus
Source: TFLink, small-scale evidence

Targets (3):
- Bcl2 (B cell leukemia/lymphoma 2): inferred by curator [TRRUST]; PMID 10208431, 29087512
- Runx1 (runt related transcription factor 1): inferred by curator [TRRUST]; PMID 29087512, 19043539
- Tcf12 (transcription factor 12): inferred by curator [TRRUST]; PMID 29087512, 19043539

Transcription factor: Runx1t1 (RUNX1 translocation partner 1)
